Organism: Sus scrofa
Source: Gene Ontology annotations
Aspect: biological process
Evidence codes: IEA electronic annotation; ISS sequence or structural similarity

Genes annotated directly (3):
- CBS (cystathionine beta-synthase): involved in, IEA
- CTH (cystathionine gamma-lyase): involved in, IEA; ISS
- MPST (mercaptopyruvate sulfurtransferase): involved in, IEA

GO term: hydrogen sulfide biosynthetic process
The chemical reactions and pathways resulting in the formation of hydrogen sulfide, H2S.
Identifier: GO:0070814
Synonyms: hydrogen sulfide anabolism; hydrogen sulfide biosynthesis; hydrogen sulfide formation; hydrogen sulfide synthesis; hydrogen sulphide biosynthesis; hydrogen sulphide biosynthetic process
Parent terms: is a sulfur compound biosynthetic process; is a hydrogen sulfide metabolic process
